Organism: Homo sapiens
Source: Harmonizome dataset DGIdb Drug Targets 2026
Set type: drug
Association: protein-drug associations by data aggregation and curation
Measurement: association by data aggregation

Genes (49):
SCGB3A1 HFE FLT4 UGT1A1 PBRM1 FGFR2 CYP2C8 VEGFA VHL FLT1 KDR HLA-B PDGFRA NEK2 PDGFRB FGFR1 TNK2 NF1 CXCL8 HDAC2 FGFR3 LTK NR1I2 LIMK1 TAOK1
KIT PTK2 MAPK9 MAP4K4 FYN CDK7 ALK NRAS CSF1R MAPK8 IGF1R HIF1A LCK AURKA MTOR AURKB ABL1 RET MET PPARD TP53 YES1 CYP3A4 AR

Set: PAZOPANIB
Link: https://dgidb.org/results?searchType=drug&searchTerms=PAZOPANIB
